Organism: Gallus gallus
Source: Gene Ontology annotations
Aspect: biological process
Evidence codes: IEA electronic annotation

Genes annotated directly (2):
- NT5C1A (5'-nucleotidase, cytosolic IA): involved in, IEA
- ADA (adenosine deaminase): involved in, IEA

GO term: dAMP catabolic process
The chemical reactions and pathways resulting in the breakdown of dAMP, deoxyadenosine monophosphate (2'-deoxyadenosine 5'-phosphate).
Identifier: GO:0046059
Synonyms: dAMP breakdown; dAMP catabolism; dAMP degradation
Parent terms: is a purine deoxyribonucleotide catabolic process; is a purine deoxyribonucleoside monophosphate catabolic process; is a dAMP metabolic process
